Organism: Saccharomyces cerevisiae S288C
Source: Alliance of Genome Resources disease annotations
Evidence codes: IEA electronic annotation

Associated genes (1):
- NTE1 (lysophospholipase): implicated via orthology, IEA based on PNPLA6 (Hsa), sws (Dme)

Disease: Oliver-McFarlane syndrome
A syndrome characterized by trichomegaly, severe chorioretinal atrophy and multiple pituitary hormone deficiencies that has material basis in homozygous or compound heterozygous mutation in PNPLA6 on 19p13.2.
Identifier: DOID:0111271
Synonyms: congenital trichomegaly, pigmentary retinal degeneration, and short stature; long eyelashes-intellectual disability syndrome; long eyelashes, mental retardation; long eyelashes with mental retardation; OMCS; trichomegaly, pigmentary retina degeneration, dwarfism
Parent terms: is a autosomal recessive disease; is a ptosis; is a retinitis pigmentosa; is a intellectual disability; is a syndrome; is a hypertrichosis; is a Dwarfism; is a Developmental Disabilities
